microRNA set: SPATA20
Species: Homo sapiens
Database: miEAA, NPInter mature

microRNAs (18):
hsa-miR-1-3p, hsa-miR-1258, hsa-miR-134-5p, hsa-miR-188-3p, hsa-miR-206, hsa-miR-219a-5p, hsa-miR-28-3p, hsa-miR-3118, hsa-miR-379-3p, hsa-miR-411-3p, hsa-miR-4322, hsa-miR-4458, hsa-miR-4500, hsa-miR-4782-5p, hsa-miR-542-3p, hsa-miR-593-3p, hsa-miR-613, hsa-miR-759
